Factor: NCOR2 (nuclear receptor corepressor 2) (part 4 of 4)
Species: Homo sapiens
Database: GTRD 20.06
Method: at least one ChIP-seq meta-cluster of the factor in the promoter, -1000 to +100 bp from the transcription start site

Bound genes, continued:
PYGL, PYM1, PYROXD1, PYROXD2, PYY, QARS1, QDPR, QKI, QNG1, QPCTL, QRICH1, QSOX1, QSOX2, QTGAL, QTMAN, R3HDM1, RAB10, RAB11A, RAB11FIP4, RAB14, RAB18, RAB19, RAB1A, RAB1B, RAB20,
RAB24, RAB25, RAB26, RAB27B, RAB28, RAB2A, RAB30, RAB32, RAB33B-AS1, RAB35, RAB35-AS1, RAB39A, RAB3GAP1, RAB3GAP2, RAB3IL1, RAB40B, RAB4A, RAB4A-AS1, RAB4B, RAB5A, RAB5B, RAB5C, RAB5IF, RAB7A, RABAC1,
RABEP1, RABEP2, RABEPK, RABGAP1, RABGAP1L, RABGAP1L-AS1, RABGEF1, RABGGTA, RABIF, RAC1, RACGAP1, RACK1, RAD1, RAD18, RAD21, RAD23A, RAD23B, RAD51, RAD51-AS1, RAD51AP1, RAD51AP2, RAD51B, RAD51C, RAD51D, RAD52,
RAD54B, RAD54L, RAD9B, RAET1E, RAET1L, RAF1, RAG1, RAG2, RAI14, RALA, RALBP1, RALGAPA1, RALGDS, RAMP1, RAN, RANBP1, RANBP10, RANBP17, RANBP2, RANBP3, RANBP3-DT, RANBP9, RANGAP1, RANGRF, RAP1A,
RAP1GAP2, RAP1GAP2-AS1, RAP1GDS1, RAP2A, RAP2B, RAPGEF1, RAPGEF3, RAPGEF5, RAPGEF6, RAPGEFL1, RAPH1, RARA, RARB, RASA1, RASA3, RASD1, RASD2, RASGEF1B, RASGEF1C, RASGRF1, RASGRP2, RASGRP3, RASL11A, RASSF1, RASSF4,
RASSF7, RAVER1, RAVER2, RB1, RB1-DT, RB1CC1, RBAK, RBAK-RBAKDN, RBBP4, RBBP5, RBBP8, RBBP8NL, RBCK1, RBFOX1, RBFOX2, RBIS, RBKS, RBL1, RBL2, RBM10, RBM12B, RBM12B-DT, RBM14, RBM14-RBM4, RBM15,
RBM15-AS1, RBM15B, RBM17, RBM23, RBM25, RBM26, RBM26-AS1, RBM28, RBM33-DT, RBM39, RBM4, RBM45, RBM47, RBM48, RBM6, RBM7, RBMS3, RBMX, RBMX2, RBMXL1, RBP2, RBPJ, RBSN, RC3H2, RCAN3,
RCBTB1, RCBTB2, RCC1, RCC2, RCCD1, RCE1, RCHY1, RCL1, RCN1, RCN2, RCOR3, RDH10-AS1, RDH11, RDH5, RDM1, REEP4, REEP6, REL, REL-DT, RELCH, REPIN1, REPS1, RERE, RESF1, REST,
RETNLB, RETREG1, RETREG2, RETSAT, REV3L, REXO1, REXO2, REXO4, REXO5, RFC1, RFC4, RFC5, RFESD, RFFL, RFK, RFKP6, RFNG, RFT1, RFTN1, RFX1, RFX2, RFX3, RFX4, RFX7, RGL1,
RGL2, RGS1, RGS10, RGS12, RGS14, RGS16, RGS17, RGS19, RGS2, RGS20, RGS3, RGS5, RGS8, RGS9BP, RHBDD1, RHBDD2, RHBDD3, RHBDF2, RHBDL1, RHBG, RHCE, RHEB, RHEBL1, RHEX, RHNO1,
RHOA, RHOB, RHOBTB2, RHOBTB3, RHOC, RHOF, RHOG, RHOH, RHOT2, RHPN2, RIBC1, RIC1, RIC8A, RIC8B, RICTOR, RIDA, RIF1, RILP, RILPL2, RIMS1, RIMS2, RIN1, RIN2, RINT1, RIOK1,
RIOK2, RIOK3, RIPK1, RIPK2, RIPK3, RIPK4, RIPOR1, RIPOR2, RIT1, RLIM, RMDN1, RMP24, RMRP, RN7SKP114, RN7SKP135, RN7SKP141, RN7SKP153, RN7SKP158, RN7SKP192, RN7SKP193, RN7SKP212, RN7SKP231, RN7SKP253, RN7SKP298, RN7SKP35,
RN7SKP9, RN7SL1, RN7SL117P, RN7SL148P, RN7SL223P, RN7SL273P, RN7SL303P, RN7SL30P, RN7SL346P, RN7SL356P, RN7SL370P, RN7SL40P, RN7SL42P, RN7SL521P, RN7SL585P, RN7SL648P, RN7SL692P, RN7SL736P, RN7SL784P, RN7SL832P, RN7SL83P, RN7SL851P, RN7SL863P, RNA5SP117, RNA5SP141,
RNA5SP146, RNA5SP152, RNA5SP159, RNA5SP178, RNA5SP21, RNA5SP215, RNA5SP22, RNA5SP236, RNA5SP278, RNA5SP283, RNA5SP332, RNA5SP338, RNA5SP34, RNA5SP40, RNA5SP409, RNA5SP442, RNA5SP452, RNA5SP60, RNA5SP62, RNA5SP69, RNA5SP76, RNA5SP85, RNA5SP95, RNASE1, RNASE4,
RNASEH2B, RNASEK, RNASEK-C17orf49, RNASET2, RND3, RNF103, RNF103-CHMP3, RNF11, RNF111, RNF113A, RNF114, RNF115, RNF121, RNF123, RNF125, RNF126, RNF13, RNF130, RNF135, RNF138, RNF144A, RNF145, RNF149, RNF168, RNF185,
RNF187, RNF19A, RNF19B, RNF20, RNF207, RNF212, RNF213, RNF213-AS1, RNF215, RNF217, RNF220, RNF223, RNF24, RNF25, RNF26, RNF32, RNF32-DT, RNF38, RNF39, RNF4, RNF40, RNF43, RNF5, RNF8, RNFT1,
RNFT1-DT, RNGTT, RNPC3, RNPC3-DT, RNPS1, RNU1-19P, RNU1-23P, RNU1-5P, RNU105B, RNU11, RNU2-19P, RNU2-33P, RNU2-63P, RNU4-2, RNU4-27P, RNU4-38P, RNU4-47P, RNU4-59P, RNU4-60P, RNU4ATAC, RNU4ATAC2P, RNU5A-1, RNU5B-1, RNU5D-1, RNU5E-6P,
RNU5F-1, RNU6-1025P, RNU6-102P, RNU6-112P, RNU6-1224P, RNU6-1237P, RNU6-1262P, RNU6-1267P, RNU6-1284P, RNU6-1309P, RNU6-1330P, RNU6-258P, RNU6-304P, RNU6-306P, RNU6-311P, RNU6-335P, RNU6-341P, RNU6-37P, RNU6-3P, RNU6-414P, RNU6-464P, RNU6-519P, RNU6-545P, RNU6-548P, RNU6-583P,
RNU6-588P, RNU6-601P, RNU6-603P, RNU6-624P, RNU6-627P, RNU6-639P, RNU6-662P, RNU6-690P, RNU6-7, RNU6-702P, RNU6-733P, RNU6-735P, RNU6-793P, RNU6-8, RNU6-821P, RNU6-85P, RNU6-878P, RNU6-9, RNU6ATAC32P, RNU6ATAC37P, RNU6ATAC39P, RNU6ATAC4P, RNU7-1, RNU7-119P, RNU7-187P,
RNU7-192P, RNU7-27P, RNU7-30P, RNU7-53P, RNU7-55P, RNU7-96P, RNVU1-14, RNVU1-15, RNVU1-19, RNVU1-21, RNVU1-27, RNVU1-3, RNVU1-34, RNY3P2, RNY4P13, RNY4P17, RO60, ROBO1, ROBO2, ROCK2, ROGDI, ROMO1, RORA-AS1, RPA1, RPAIN,
RPAP1, RPAP3, RPF1, RPF2, RPGRIP1, RPGRIP1L, RPH3AL, RPIA, RPL10, RPL10A, RPL10P15, RPL11, RPL11P2, RPL12, RPL12P12, RPL13AP27, RPL13P5, RPL15, RPL17P17, RPL18, RPL21P14, RPL21P23, RPL21P46, RPL23AP77, RPL24,
RPL24P2, RPL26, RPL26L1, RPL26L1-AS1, RPL26P16, RPL26P2, RPL26P28, RPL27, RPL27A, RPL27AP3, RPL29, RPL3, RPL30, RPL30P12, RPL31, RPL32, RPL32P20, RPL34, RPL34-DT, RPL35, RPL35A, RPL35AP18, RPL36, RPL36AP14, RPL36AP34,
RPL37, RPL38, RPL39, RPL4, RPL41, RPL5, RPL6, RPL6P15, RPL6P22, RPL6P5, RPL7AP47, RPL7AP58, RPL7AP73, RPL7AP9, RPL7L1, RPL7L1P8, RPL9P3, RPP25, RPP25L, RPP38, RPP38-DT, RPP40, RPPH1, RPRD1A, RPRD2,
RPS12, RPS13, RPS14, RPS15AP20, RPS15P1, RPS16, RPS17, RPS2, RPS20, RPS20P23, RPS21, RPS21-DT, RPS23, RPS24, RPS24P5, RPS25, RPS26, RPS26P30, RPS26P57, RPS27, RPS27A, RPS27AP12, RPS27AP3, RPS27L, RPS27P16,
RPS27P30, RPS29, RPS29P22, RPS3A, RPS3AP25, RPS3AP34, RPS3AP5, RPS4XP16, RPS5, RPS6, RPS6KA1, RPS6KA2, RPS6KA3, RPS6KA5, RPS6KB1, RPS6KC1, RPS6P17, RPS7, RPS9, RPSA, RPSAP22, RPSAP31, RPSAP65, RPTOR, RPUSD1,
RPUSD2, RPUSD3, RRAGA, RRAGC-DT, RRAS, RRM2, RRM2B, RRM2P2, RRP1, RRP12, RRP1B, RRP7BP, RRP8, RRP9, RRS1, RRS1-DT, RSAD2, RSBN1, RSBN1L, RSF1, RSPH1, RSPH1-DT, RSPH14, RSPH3, RSRC1,
RSRC2, RSRP1, RTCB, RTL10, RTL8A, RTN2, RTN4, RTN4R, RTTN, RUBCN, RUBCNL, RUFY3, RUNX1T1, RUNX2, RUNX3, RUSF1, RUSF1-DT, RWDD1, RWDD2A, RWDD3, RWDD3-DT, RWDD4, RXFP2, RXRB, RYK,
RYR2, S100A1, S100A10, S100A11, S100A13, S100A2, S100A4, S100B, S100PBP, S100Z, S1PR1, S1PR2, SACK1E, SACK1F, SACK1G, SACM1L, SAE1, SAFB, SAFB2, SALL2, SAMD10, SAMD13, SAMD4A, SAMD4B, SAMD8,
SAMM50, SAMTOR, SANBR, SAP130, SAP18, SAP30L, SAR1A, SAR1B, SARAF, SARDH, SARS1, SART1, SASS6, SAT1, SAT1-DT, SATB1, SATB2, SAXO1, SAXO3, SAXO5, SAYSD1, SBF1, SBF2-AS1, SBNO1, SBNO2,
SCAF1, SCAF11, SCAF4, SCAF8, SCAI, SCAMP1, SCAMP1-AS1, SCAMP2, SCAMP4, SCAMP5, SCAND3, SCAP, SCAPER, SCARB2, SCARF2, SCARNA16, SCARNA17, SCARNA2, SCD, SCDAL, SCFD1, SCHIP1, SCLT1, SCNN1A, SCO1,
SCOC, SCP2, SCRIB, SCRN1, SCRN2, SCUBE1-AS1, SCUBE2, SCX, SCYL2P1, SDAD1, SDC1, SDC2, SDCBP, SDCBP2, SDCCAG8, SDE2, SDHA, SDHAF1, SDHAF3, SDHD, SDK1, SDR16C5, SDR39U1, SEC11A, SEC13,
SEC14L1, SEC14L2, SEC1P, SEC22C, SEC23A, SEC23A-AS1, SEC24C, SEC31A, SEC31B, SEC61A1, SEC61B, SEC62, SEC63, SEC63P1, SECISBP2, SECISBP2L, SECTM1, SEL1L2, SEL1L3, SELENBP1, SELENOH, SELENOP, SELENOS, SELP, SEM1,
SEMA3B, SEMA3C, SEMA3F, SEMA4A, SEMA4B, SEMA4C, SEMA4D, SEMA6A, SEMA6C, SENP1, SENP5, SENP8, SEPHS1, SEPSECS, SEPTIN1, SEPTIN10, SEPTIN11, SEPTIN2, SEPTIN7, SEPTIN7-DT, SEPTIN7P9, SEPTIN8, SEPTIN9, SERAC1, SERF2,
SERGEF, SERINC1, SERP1, SERPINA1, SERPINB1, SERPINB8, SERPINE1, SERPINI1, SERPINI2, SERTAD2, SERTAD3, SERTAD3-AS1, SESN1, SET, SETD1A, SETD4, SETD5, SETD6, SETD9, SETDB2, SETP6, SETX, SEZ6L2, SF1, SF3A2,
SF3B2, SF3B3, SF3B4, SF3B5, SF3B6, SFI1, SFN, SFPQ, SFR1, SFSWAP, SFT2D3, SFXN1, SFXN2, SFXN3, SFXN4, SGK2, SGMS1, SGMS2, SGO1, SGPP2, SH2B1, SH2B2, SH2B3, SH2D3A, SH2D4A,
SH2D5, SH2D6, SH3BGR, SH3BGRL2, SH3BGRL3, SH3BP1, SH3BP2, SH3BP4, SH3BP5-AS1, SH3D19, SH3GL1, SH3GLB1, SH3KBP1, SH3PXD2A-AS1, SH3RF1, SH3RF2, SH3RF3, SH3TC1, SH3TC2, SH3TC2-DT, SH3YL1, SHARPIN, SHC1, SHC2, SHC3,
SHF, SHFL, SHH, SHISA5, SHISAL2A, SHLD3, SHOC2, SHPRH, SHQ1, SHROOM1, SHROOM3, SIAE, SIAH1, SIAH2, SIGIRR, SIGLEC1, SIGLEC15, SIGMAR1, SIKE1, SIL1, SINHCAF, SIPA1L1, SIPA1L2, SIPA1L3, SIRAL2,
SIRPG, SIRT1, SIRT3, SIRT4, SIRT6, SIRT7, SIVA1, SIX5, SKA1, SKA2, SKA3, SKIDA1, SKIL, SKP1, SLA, SLAIN1, SLAIN2, SLBP, SLC10A2, SLC10A3, SLC10A7, SLC11A1, SLC11A2, SLC12A1, SLC12A4,
SLC12A6, SLC12A9, SLC14A1, SLC15A2, SLC15A4, SLC16A13, SLC16A3, SLC16A5, SLC16A6, SLC16A7, SLC18B1, SLC19A1, SLC19A2, SLC1A4, SLC1A5, SLC20A1, SLC20A2, SLC22A11, SLC22A20P, SLC22A23, SLC22A5, SLC23A1, SLC24A1, SLC25A1, SLC25A10,
SLC25A12, SLC25A13, SLC25A15, SLC25A19, SLC25A23, SLC25A25, SLC25A27, SLC25A32, SLC25A35, SLC25A36, SLC25A37, SLC25A38, SLC25A39, SLC25A4, SLC25A40, SLC25A42, SLC25A45, SLC25A46, SLC25A5, SLC25A5-AS1, SLC25A51, SLC25A6, SLC26A4, SLC27A1, SLC27A2,
SLC27A4, SLC28A2-AS1, SLC29A1, SLC29A3, SLC2A1, SLC2A1-DT, SLC2A11, SLC2A13, SLC2A2, SLC2A4RG, SLC2A5, SLC2A9, SLC2A9-AS1, SLC30A1, SLC30A10, SLC30A6-DT, SLC31A1, SLC31A2, SLC33A2, SLC35A1, SLC35A5, SLC35B1, SLC35B2, SLC35C1, SLC35D2,
SLC35D3, SLC35E2B, SLC35E3, SLC35F1, SLC35F2, SLC35F5, SLC35F6, SLC36A4, SLC37A2, SLC37A3, SLC37A4, SLC38A1, SLC38A10, SLC38A11, SLC38A12, SLC38A2, SLC38A2-AS1, SLC38A3, SLC38A4-AS1, SLC38A6, SLC39A10, SLC39A11, SLC39A13, SLC39A4, SLC39A7,
SLC39A8, SLC3A2, SLC41A1, SLC41A2, SLC41A3, SLC43A2, SLC43A3, SLC44A1, SLC44A2, SLC44A3, SLC44A3-AS1, SLC44A4, SLC45A3, SLC45A4, SLC48A1, SLC4A2, SLC4A8, SLC50A1, SLC52A2, SLC52A3, SLC5A1, SLC5A2, SLC60A1, SLC60A2, SLC60A2-DT,
SLC61A1, SLC66A1, SLC66A3, SLC67A1-AS, SLC67A2, SLC68A1, SLC6A6, SLC6A7, SLC6A9, SLC71A1, SLC7A1, SLC7A11, SLC7A13, SLC7A5, SLC7A6, SLC7A7, SLC9A1, SLC9A5, SLC9A8, SLC9B1, SLC9D1, SLCO2B1, SLCO3A1, SLCO4A1, SLEAR,
SLF1, SLF2, SLIRP, SLIT3, SLK, SLMAP, SLTM, SLX4, SLX4IP, SLX9, SMAD1, SMAD3, SMAD3-AS1, SMAD4, SMAD5, SMAD6, SMAD7, SMAGP, SMAP2, SMARCA2, SMARCA4, SMARCAD1, SMARCAD1-DT, SMARCC1, SMARCC2,
SMARCD1, SMARCD2, SMARCD3, SMARCE1, SMARCE1P2, SMC1A, SMC2, SMC3, SMC4, SMC5, SMC6, SMCO4, SMG1, SMG6, SMG7, SMG9, SMIM14, SMIM14-DT, SMIM15, SMIM18, SMIM19, SMIM2-AS1, SMIM26, SMIM29, SMIM31,
SMIM5, SMIM7, SMPD2, SMPD3, SMPD4, SMPD4BP, SMTN, SMU1, SMYD4, SMYD5, SNAI1, SNAI3, SNAI3-AS1, SNAP23, SNAP29, SNAP47, SNAP91, SNAPC2, SNAPC3, SNAPC5, SNCAIP-AS3, SNF8, SNHG10, SNHG15, SNHG17,
SNHG20, SNHG25, SNHG26, SNHG29, SNHG3, SNHG31, SNHG32, SNHG5, SNHG7, SNIP1, SNORA1, SNORA13, SNORA14B, SNORA28, SNORA49, SNORA50C, SNORA57, SNORA65, SNORA71D, SNORA78, SNORA7A, SNORA8, SNORA9, SNORC, SNORD101,
SNORD104, SNORD115-31, SNORD116-20, SNORD116-26, SNORD118, SNORD12C, SNORD3J, SNORD43, SNORD48, SNORD49A, SNORD54, SNORD59A, SNORD6, SNORD65, SNORD66, SNORD97, SNRNP200, SNRNP25, SNRNP27, SNRNP35, SNRNP70, SNRPC, SNRPD1, SNRPD2, SNRPE,
SNRPF, SNRPF-DT, SNRPG, SNTB1, SNTB2, SNU13, SNX10-AS1, SNX12, SNX15, SNX16, SNX17, SNX2, SNX22, SNX25, SNX29P2, SNX3, SNX33, SNX5, SNX6, SNX7, SNX8, SOCS1, SOCS2, SOCS5, SOD2,
SORBS2, SORBS3, SORD, SORL1, SORL1-AS1, SORT1, SOS1, SOS2, SOWAHA, SOWAHB, SOWAHC, SOX10, SOX12, SOX13, SOX2, SOX2-OT, SOX9, SOX9-AS1, SP100, SP110, SP140, SP140L, SP2, SP3, SP4,
SP5, SP9, SPA17, SPACA6, SPACA9, SPAG4, SPAG6, SPAG7, SPAG8, SPAG9, SPARCL1, SPART, SPATA20, SPATA2L, SPATA31D2P, SPATA31J1, SPATA7, SPATA9, SPATS2, SPATS2L, SPC24, SPCS1, SPCS2, SPDL1, SPDYC,
SPECC1, SPECC1-DT, SPECC1P2, SPEN, SPG21, SPHK1, SPHK2, SPIDR, SPIN1, SPIN4, SPINK5, SPINT1, SPINT1-AS1, SPIRE1, SPMIP4, SPMIP7, SPNS1, SPNS2, SPOCK1, SPOP, SPPL2A, SPPL2B, SPPL3, SPRED1, SPRED2,
SPRED3, SPRING1P3, SPRTN, SPRY1, SPRY2, SPRY4, SPRYD3, SPRYD7, SPSB3, SPTAN1, SPTBN1, SPTLC3, SPTSSB, SPTY2D1, SQLE, SQLE-DT, SQSTM1, SRA1, SRBD1, SRC, SRCIN1, SRD5A1, SRD5A3, SREBF1, SREK1,
SRFBP1, SRGAP3, SRI, SRM, SRP54, SRP72, SRPK1, SRPRB, SRR, SRRM1, SRRM2, SRRM2-AS1, SRRM5, SRRT, SRSF1, SRSF10, SRSF11, SRSF2, SRSF3, SRSF4, SRSF5, SRSF6, SRSF7, SRSF9, SS18,
SSBP1, SSBP2, SSBP3, SSH2, SSNA1, SSR1, SSR4, SSR4P1, SSRP1, SSTR5-AS1, ST13P9, ST18, ST3GAL1, ST3GAL4, ST3GAL6, ST6GAL1, ST6GALNAC2, ST6GALNAC4, ST6GALNAC6, ST7-OT4, ST7L, ST8SIA1, ST8SIA4, STAB2, STAG1,
STAG1-DT, STAG3L4, STAMBP, STAMBPL1, STAP1, STARD10, STARD13, STARD3, STARD4, STARD7, STAT1, STAT2, STAT4-AS1, STAT5A, STAT5B, STAU1, STIL, STIM1, STIM2, STIM2-AS1, STIP1, STK10, STK17A, STK17B, STK25,
STK32C, STK36, STK38L, STK4, STK4-DT, STK40, STMN2, STMND1, STN1, STOML2, STON2, STRA6, STRADA, STRIP1, STRN, STRN3, STT3B, STX10, STX18, STX18-AS1, STX1B, STX3, STX4, STX7, STX8,
STXBP1, STXBP2, STXBP3, STXBP5, STXBP5-AS1, STXBP6, STYX, STYXL1, SUB1, SUCLA2, SUCLA2-AS1, SUCLG2, SUCO, SUDS3, SUGCT, SUGP2, SUGT1, SUGT1-DT, SUGT1P3, SULF1, SULF2, SULT1A1, SULT1A2, SULT1C2, SULT1C2P2,
SULT2B1, SULT6B1, SUMF2, SUMO3, SUN2, SUPT16H, SUPT20H, SUPT4H1, SUPT5H, SUSD1, SUSD4, SUSD6, SUV39H2, SUZ12, SVBP, SVIL, SVIP, SWAP70, SWI5, SYAP1, SYCE1L, SYCE2, SYF2, SYK, SYMPK,
SYN3, SYNCRIP, SYNE1, SYNE2, SYNE3-AS1, SYNE4, SYNGR3, SYNGR4, SYNRG, SYPL1, SYS1, SYS1-DBNDD2, SYT1, SYT16, SYT17, SYT5, SYT7, SYT8, SYT9-AS1, SYTL1, SYTL5, SYVN1, SZRD1, SZT2, TAB2,
TACC1, TACC2, TACC3, TACR2, TADA2B, TADA3, TAF10, TAF11, TAF12, TAF13, TAF15, TAF1A, TAF1A-AS1, TAF1B, TAF1C, TAF1D, TAF2, TAF4B, TAF5L, TAF8, TAFA2, TAGLN2, TAL1, TAL2, TALDO1,
TAMM41, TANC1, TANK, TAP1, TAP2, TAPBP, TAPBPL, TAPT1, TARS1, TAS1R1, TAS2R39, TASL, TASP1, TATDN1, TATDN1P1, TATDN2, TATDN3, TAX1BP1-AS1, TAX1BP3, TBC1D1, TBC1D10A, TBC1D12, TBC1D13, TBC1D14, TBC1D16,
TBC1D17, TBC1D19, TBC1D2, TBC1D20, TBC1D22A, TBC1D25, TBC1D31, TBC1D32, TBC1D5, TBC1D8, TBC1D8B, TBCA, TBCB, TBCC, TBCD, TBILA, TBK1, TBL1X, TBL1XR1, TBPL1, TBX20, TBX3, TBX6, TCAIM, TCEA1,
TCEA3, TCEANC2, TCF12, TCF25, TCF3, TCF4, TCF7L2, TCFL5, TCHP, TCIRG1, TCP1, TCP11L2, TCTA, TCTN1, TDO2, TDRD15, TDRD3, TDRD9, TEAD1, TEAD2, TEC, TECPR1, TECPR2, TEDC2, TEDC2-AS1,
TEF, TEFM, Telomerase-vert, TENT2, TEP1, TEPSIN, TERC, TERF1, TERF2, TES, TESK1, TESMIN, TEX10, TEX14, TEX22, TEX261, TEX30, TEX38, TEX48, TEX9, TFAM, TFAP2A, TFAP4, TFB2M, TFDP1,
TFDP2, TFEB, TFF1, TFG, TFR2, TG, TGDS, TGFB2, TGFBR2, TGFBR3, TGFBR3L, TGILR, TGM1, TGM6, TGS1, THADA, THAP1, THAP10, THAP12, THAP2, THAP5, THAP6, THAP7, THAP7-AS1, THAP9-AS1,
THBS1, THBS3, THBS4, THEM4, THEM6, THNSL1, THOC6, THOP1, THRA, THRAP3, THRB, THUMPD2, THUMPD3-AS1, THYN1, TIA1, TICRR, TIGAR, TIGD2, TIGD4, TIGD5, TIMM10, TIMM13, TIMM17B, TIMM21, TIMM22,
TIMM29, TIMM8A, TIMM8B, TIMM9, TIMMDC1, TIMP4, TINAGL1, TINCR, TINF2, TIPARP, TIPE1, TIPE2, TIRAP, TJAP1, TJP1, TJP2, TJP3, TK1, TK2, TKFC, TKT, TLCD1, TLCD3A, TLCD3B, TLCD4,
TLCD4-RWDD3, TLDC2, TLE1, TLE3, TLE4, TLE5, TLE6, TLN1, TLR1, TLR4, TLR5, TLR6, TM2D3, TM4SF19-AS1, TM4SF4, TM7SF2, TM7SF3, TM9SF1, TM9SF2, TM9SF3, TM9SF4, TMA16, TMBIM1, TMBIM4, TMC1,
TMC5-AS1, TMC6, TMC7, TMC8, TMCC1, TMCO1, TMCO4, TMCO6, TMED10, TMED2, TMED4, TMED5, TMED7, TMED7-TICAM2, TMED9, TMEM101, TMEM105, TMEM106B, TMEM106C, TMEM107, TMEM109-DT, TMEM115, TMEM116, TMEM117, TMEM119,
TMEM120A, TMEM120B, TMEM123, TMEM123-DT, TMEM126A, TMEM126B, TMEM127, TMEM128, TMEM129, TMEM130, TMEM132A, TMEM134, TMEM135, TMEM138, TMEM141, TMEM143, TMEM144, TMEM147, TMEM147-AS1, TMEM14A, TMEM14C, TMEM150A, TMEM150B, TMEM167B, TMEM168,
TMEM169, TMEM170A, TMEM175, TMEM177, TMEM179B, TMEM18, TMEM18-DT, TMEM182, TMEM183A, TMEM184A, TMEM184C, TMEM185B, TMEM186, TMEM192, TMEM196, TMEM198B, TMEM201, TMEM208, TMEM213, TMEM217, TMEM222, TMEM229B, TMEM230, TMEM232, TMEM234,
TMEM237, TMEM238L, TMEM242, TMEM243, TMEM245, TMEM248, TMEM250, TMEM259, TMEM260, TMEM267, TMEM274P, TMEM30A-DT, TMEM33, TMEM35B, TMEM37, TMEM38A, TMEM38B, TMEM39A, TMEM41A, TMEM43, TMEM45B, TMEM54, TMEM59, TMEM60, TMEM61,
TMEM62, TMEM63A, TMEM63B, TMEM63C, TMEM65, TMEM68, TMEM69, TMEM70, TMEM72, TMEM72-AS1, TMEM74B, TMEM79, TMEM80, TMEM86A, TMEM87A, TMEM87B, TMEM9B, TMPO, TMPO-AS1, TMPPE, TMPRSS11B, TMPRSS11E, TMPRSS3, TMPRSS4, TMSB10,
TMT1A, TMTC1, TMTC3, TMX1, TMX2, TMX2-CTNND1, TMX3, TMX4, TNFAIP1, TNFAIP3, TNFAIP8, TNFRSF10A, TNFRSF10A-DT, TNFRSF10B, TNFRSF10D, TNFRSF11A, TNFRSF14, TNFRSF17, TNFRSF6B, TNFRSF9, TNFSF12, TNFSF12-TNFSF13, TNFSF13, TNFSF13B, TNFSF15,
TNFSF4, TNIK, TNK1, TNK2, TNKS, TNKS2, TNKS2-DT, TNNI1, TNNT3, TNPO1, TNPO2, TNPO3, TNRC18, TNRC6A, TNRC6B, TNRC6C, TNS1, TNS2, TNS3, TNS4, TOB1, TOB1-AS1, TOB2, TOGARAM1, TOLLIP,
TOLLIP-DT, TOMM20, TOMM20L, TOMM22, TOMM34, TOMM7, TONSL, TOP1, TOP2A, TOP2B, TOP3B, TOR1AIP1, TOR1AIP2, TOX, TOX-DT, TP53BP1, TP53BP2, TP53I11, TP53I13, TP53I3, TP73, TPBG, TPCN1, TPCN2, TPD52,
TPD52L2, TPGS1, TPI1, TPI1P2, TPK1, TPM1, TPM2, TPM3, TPM3P9, TPM4, TPMT, TPP1, TPP2, TPRA1, TPRG1, TPRN, TPT1, TPTEP1, TPX2, TRA2A, TRA2B, TRABD, TRADD, TRAF1, TRAF2,
TRAF3IP2-AS1, TRAF4, TRAF6, TRAF7, TRAIP, TRAJ20, TRAJ22, TRAJ53, TRAJ56, TRAJ57, TRAK1, TRAM1, TRAM1L1, TRAM2, TRAM2-AS1, TRAP1, TRAPPC1, TRAPPC11, TRAPPC12, TRAPPC13, TRAPPC2, TRAPPC4, TRAPPC8, TRAPPC9, TRAV12-2,
TRAV14DV4, TRAV23DV6, TRAV35, TRBV29-1, TRBV7-2, TRCR1, TRD-AS1, TRDMT1, TREML4, TRERF1, TRIAP1, TRIB1, TRIB2, TRIB3, TRIM13, TRIM14, TRIM15, TRIM2, TRIM23, TRIM25, TRIM27, TRIM28, TRIM29, TRIM3, TRIM33,
TRIM35, TRIM36, TRIM38, TRIM4, TRIM40, TRIM41, TRIM42, TRIM45, TRIM46, TRIM47, TRIM50, TRIM52, TRIM58, TRIM59, TRIM59-IFT80, TRIM62, TRIM68, TRIM69, TRIM8, TRIO, TRIOBP, TRIP10, TRIP12, TRIP13, TRIP4,
TRIP6, TRIQK, TRIR, TRMO, TRMT1, TRMT10A, TRMT10C, TRMT11, TRMT112, TRMT13, TRMT2A, TRMT44, TRMT61A, TRMT61B, TRMU, TRNAU1AP, TROAP, TRPC2, TRPC3, TRPM2, TRPS1, TRUB2, TSACC, TSBP1, TSC1,
TSC22D1, TSC22D4, TSEN15, TSEN2, TSEN54, TSFM, TSGA10, TSHZ1, TSLIG1, TSLIG2, TSLIG3B, TSLIG3C, TSLP, TSN, TSNARE1, TSNAX, TSNAX-DISC1, TSNAX-DT, TSNAXIP1, TSPAN10, TSPAN12, TSPAN13, TSPAN14, TSPAN15, TSPAN17,
TSPAN3, TSPAN31, TSPAN4, TSPAN8, TSPAN9, TSPEAR-AS1, TSSC4, TSSK3, TSSK6, TSTD1, TSTD2, TTBK2, TTC1, TTC12, TTC12-DT, TTC13, TTC14, TTC14-DT, TTC28-AS1, TTC31, TTC39A, TTC39A-AS1, TTC39C, TTC41P, TTC5,
TTC7A, TTC7B, TTC9-DT, TTC9C, TTF1, TTI2, TTLL12, TTLL3, TTLL4, TTLL5, TTLL6, TTPAL, TTYH2, TUBA1B, TUBA1C, TUBA8, TUBAL3, TUBAP15, TUBB, TUBB4B, TUBBP1, TUBD1, TUBE1, TUBG2, TUBGCP3,
TUBGCP4, TUFM, TUFT1, TULP2, TULP3, TULP4, TUSC2, TUT1, TUT4, TUT7, TVP23A, TWF1, TWNK, TWSG1, TWSG1-DT, TXK, TXN, TXNDC11, TXNDC12, TXNDC17, TXNDC5, TXNDC9, TXNL1, TXNL4A, TXNRD1,
TYRO3, TYSND1, TYW1, TYW1B, TYW3, TZMP1, U2AF2, U2SURP, U2SURP-AS1, U47924.2, U62631.1, UACA, UAP1, UBA1, UBA3, UBA52, UBA6, UBA6-DT, UBA7, UBAC2, UBAC2-AS1, UBALD1, UBALD2, UBAP2, UBAP2L,
UBB, UBC, UBE2A, UBE2C, UBE2D2, UBE2D3, UBE2D4, UBE2E1, UBE2F, UBE2F-SCLY, UBE2G1, UBE2G2, UBE2H, UBE2I, UBE2I-AS1, UBE2J1, UBE2J2, UBE2K, UBE2L3, UBE2N, UBE2Q2, UBE2R2, UBE2S, UBE2T, UBE2V1,
UBE2V1P4, UBE2V2, UBE2V2P1, UBE2Z, UBE3A, UBE3D, UBE4B, UBFD1, UBLCP1, UBN2, UBOX5, UBP1, UBQLN1, UBQLN1-AS1, UBQLN4, UBR3, UBR5, UBTD1, UBTF, UBXN1, UBXN11, UBXN2A, UBXN4, UBXN6, UBXN7-AS1,
UCHL3, UCHL5, UCP3, UEVLD, UFC1, UFSP1, UGDH, UGDH-AS1, UGGT1, UGP2, UGT1A1, UGT1A6, UGT2A1, UGT8, UHRF1, UHRF2, UIMC1, ULBP3, ULK2, ULK4, UMODL1, UNC13A, UNC13D, UNC45A, UNC50,
UNC79, UNG, UPF1, UPF2, UPF3A, UPF3B, UPP1, UPP2, UQCC1, UQCC2, UQCC6, UQCR11, UQCRC1, UQCRC2, UQCRFS1-DT, URB2, URGCP, URI1, URM1, UROS, USB1, USE1, USF1, USF2, USHBP1,
USO1, USP1, USP11, USP12, USP14, USP15, USP16, USP18, USP19, USP2, USP2-AS1, USP20, USP21, USP22, USP24, USP25, USP3, USP30, USP31, USP32, USP34, USP34-DT, USP35, USP36, USP37,
USP39, USP42, USP43, USP45, USP48, USP49, USP5, USP53, USP54, USP6NL, USP7, USP8, USP9X, USPL1, UST, UTP15, UTP18, UTP23, UTP3, UTP4, UTP6, UTRN, UTS2B, UVRAG, UVSSA,
UXS1, VAC14, VAMP1, VAMP2, VAMP8, VARS1, VARS2, VASH2, VASP, VBP1, VCL, VCPIP1, VDAC1, VDAC1P9, VDAC2, VDAC3, VDR, VEGFA, VEGFB, VEGFC, VGF, VGLL3, VGLL4, VIL1, VILL,
VIM, VIM-AS1, VIPAS39, VIRMA, VIRMA-DT, VLDLR-AS1, VMA21, VMA22, VMP1, VN1R21P, VN1R48P, VNN2, VPS13A, VPS13D, VPS26A, VPS26B, VPS26C, VPS28, VPS29, VPS33B, VPS33B-DT, VPS35L, VPS35P1, VPS37A, VPS37C,
VPS37D, VPS45, VPS4B, VPS50, VPS51, VPS72, VPS9D1, VRK1, VRK2, VRK3, VSIG10, VSNL1, VTCN1, VTI1A, VTRNA1-2, VWA1, VWA3B, VWA7, VWA8, VWC2, VWDE, WAC, WARS2, WARS2-AS1, WASF1,
WASF2, WASHC4, WASHC5, WASL, WBP1, WBP2, WDCP, WDFY1, WDFY2, WDR11, WDR11-DT, WDR12, WDR13, WDR20, WDR24, WDR25, WDR31, WDR35, WDR35-DT, WDR36, WDR37, WDR41, WDR43, WDR48, WDR5,
WDR55, WDR5B, WDR5B-DT, WDR6, WDR64, WDR7, WDR73, WDR76, WDR77, WDR81, WDR82, WDR87, WDR89, WDR90, WDR91, WDR93, WDSUB1, WDTC1, WEE1, WEE2-AS1, WFIKKN1, WHR1, WIPI1, WIPI2, WIZ,
WLS, WNK1, WNK2, WNK4, WNT10A, WNT2B, WNT5A, WRAP53, WRNIP1, WSB2, WSCD2, WTAP, WTAPP1, WWC1, WWC2, WWOX, WWOX-AS1, WWP1, XIAP, XKR9, XNDC1N, XPA, XPNPEP1, XPO1, XPO4,
XPO5, XPO6, XPO7, XPOT, XRCC2, XRCC5, XRN1, XRN2, XRRA1, XTBD1, XXYLT1, XYLT2, YAE1, YAE1-DT, YAF2, YAP1, YAP1-DT, YARS1, YBX1, YBX2, YBX3, YEATS2, YEATS4, YES1, YIF1A,
YIPF3, YIPF7, YJU2, YJU2B, YKT6, YME1L1, YPEL2, YRDC, YTHDC1, YTHDF2, YTHDF3, YWHAE, YWHAH, YWHAZ, YY1AP1, Y_RNA, Z73495.1, Z82244.2, Z83818.2, Z92544.2, Z93930.2, Z94721.1, Z97205.1, Z98752.4, Z99572.1,
Z99774.1, ZACN, ZAR1L, ZBED11, ZBED3-AS1, ZBED4, ZBED5, ZBED5-AS1, ZBED6, ZBED8L, ZBP1, ZBTB1, ZBTB11, ZBTB11-AS1, ZBTB12, ZBTB14, ZBTB17, ZBTB18, ZBTB2, ZBTB20, ZBTB20-AS4, ZBTB24, ZBTB25, ZBTB33, ZBTB35,
ZBTB37, ZBTB38, ZBTB4, ZBTB40, ZBTB41, ZBTB44-DT, ZBTB45, ZBTB7A, ZBTB7B, ZBTB7C, ZBTB9, ZC2HC1A, ZC2HC1C, ZC3H10, ZC3H11A, ZC3H11D, ZC3H12A, ZC3H12D, ZC3H14, ZC3H15, ZC3H18, ZC3H4, ZC3H6, ZC3H7A, ZC3H7B,
ZC3H8, ZCCHC10, ZCCHC2, ZCCHC4, ZCCHC7, ZCCHC8, ZCCHC9, ZCWPW1, ZDHHC1, ZDHHC12, ZDHHC14, ZDHHC17, ZDHHC21, ZDHHC5, ZDHHC6, ZDHHC8, ZDHHC9, ZEB1, ZEB1-AS1, ZEB2, ZEB2-AS1, ZER1, ZFAND1, ZFAND2B, ZFAND4,
ZFAND5, ZFAND6, ZFAS1, ZFAT, ZFC3H1, ZFP28-DT, ZFP30, ZFP36, ZFP36L1, ZFP36L2, ZFP64, ZFP90, ZFP91, ZFPL1, ZFTA, ZFTRAF1, ZFX-AS1, ZFYVE16, ZFYVE26, ZFYVE27, ZFYVE28, ZFYVE9, ZG16B, ZGPAT, ZGRF1,
ZHX1, ZHX1-C8orf76, ZHX2, ZHX3, ZIC3, ZIC4, ZIM2, ZKSCAN2, ZKSCAN2-DT, ZKSCAN4, ZKSCAN5, ZKSCAN8, ZKSCAN8P2, ZMAT2, ZMAT4, ZMIZ1-AS1, ZMPSTE24, ZMYM1, ZMYM5, ZMYND12, ZMYND19, ZMYND8, ZNF10, ZNF100, ZNF106,
ZNF12, ZNF121, ZNF133, ZNF136, ZNF138, ZNF141, ZNF142, ZNF143, ZNF143-AS1, ZNF148, ZNF155, ZNF16, ZNF165, ZNF169, ZNF174, ZNF181, ZNF184, ZNF189, ZNF195, ZNF207, ZNF213, ZNF213-AS1, ZNF219, ZNF230, ZNF230-DT,
ZNF232, ZNF232-AS1, ZNF24, ZNF25, ZNF250, ZNF251, ZNF252P, ZNF253, ZNF260, ZNF263, ZNF274, ZNF276, ZNF280C, ZNF280D, ZNF292, ZNF3, ZNF30, ZNF302, ZNF318, ZNF319, ZNF326, ZNF335, ZNF337-AS1, ZNF34, ZNF341,
ZNF341-AS1, ZNF343, ZNF362, ZNF365, ZNF367, ZNF37A, ZNF37BP, ZNF384, ZNF385A, ZNF385B, ZNF385C, ZNF385D, ZNF395, ZNF398, ZNF407, ZNF41, ZNF410, ZNF419, ZNF425, ZNF429, ZNF432, ZNF436, ZNF436-AS1, ZNF438, ZNF44,
ZNF441, ZNF446, ZNF460, ZNF460-AS1, ZNF461, ZNF471, ZNF473, ZNF48, ZNF484, ZNF487, ZNF491, ZNF496, ZNF497, ZNF503, ZNF503-AS2, ZNF510, ZNF517, ZNF518A, ZNF524, ZNF526, ZNF527, ZNF529, ZNF529-AS1, ZNF532, ZNF540,
ZNF546, ZNF550, ZNF552, ZNF567, ZNF571, ZNF575, ZNF576, ZNF580, ZNF581, ZNF592, ZNF594, ZNF597, ZNF603P, ZNF606, ZNF606-AS1, ZNF608, ZNF609, ZNF611, ZNF613, ZNF615, ZNF620, ZNF621, ZNF622, ZNF627, ZNF629,
ZNF638, ZNF639, ZNF649, ZNF652, ZNF652-AS1, ZNF653, ZNF654, ZNF66, ZNF664, ZNF667, ZNF667-AS1, ZNF670, ZNF670-ZNF695, ZNF671, ZNF672, ZNF675, ZNF679, ZNF680, ZNF681, ZNF687, ZNF687-AS1, ZNF688, ZNF689, ZNF69, ZNF692,
ZNF692-DT, ZNF696, ZNF697, ZNF699, ZNF701, ZNF703, ZNF705A, ZNF706, ZNF708, ZNF721, ZNF724, ZNF74, ZNF747, ZNF747-DT, ZNF76, ZNF761, ZNF763, ZNF764, ZNF766, ZNF767P, ZNF768, ZNF77, ZNF770, ZNF775, ZNF784,
ZNF785, ZNF789, ZNF799, ZNF8, ZNF8-DT, ZNF8-ERVK3-1, ZNF800, ZNF805, ZNF808, ZNF821, ZNF823, ZNF83, ZNF831, ZNF836, ZNF839, ZNF84, ZNF84-DT, ZNF844, ZNF85, ZNF860, ZNF875, ZNF878, ZNF92, ZNF93, ZNF99,
ZNFX1, ZNHIT2, ZNHIT3, ZNHIT6, ZNRD2, ZNRF1, ZNRF2, ZNRF3, ZP3, ZPBP, ZPR1, ZRANB2-DT, ZSCAN10, ZSCAN16, ZSCAN31, ZSCAN32, ZSCAN5A, ZSCAN5A-AS1, ZSCAN9, ZSWIM9, ZUP1, ZWILCH, ZWINT, ZXDC, ZYX,
ZZEF1, ZZZ3
